microRNA set: histone H4-K12 acetylation
Species: Homo sapiens
Database: miEAA, miRPathDB GO Biological process mature

microRNAs (1):
hsa-miR-3154
